Organism: Homo sapiens
Source: Gene Ontology annotations
Aspect: biological process
Evidence codes: IEA electronic annotation

Genes annotated directly (2):
- GCLC (glutamate-cysteine ligase catalytic subunit): involved in, IEA
- GCLM (glutamate-cysteine ligase modifier subunit): involved in, IEA

Further genes annotated to more specific terms (2):
- EDN1 (endothelin 1)
- EDNRA (endothelin receptor type A)

GO term: response to human chorionic gonadotropin
Any process that results in a change in state or activity of a cell or organism (in terms of movement, secretion, enzyme production, gene expression, etc.) as a result of a human chorionic gonadotropin stimulus.
Identifier: GO:0044752
Synonyms: response to human chorionic gonadotropin stimulus
Parent terms: is a response to gonadotropin
Child terms with annotated genes: cellular response to human chorionic gonadotropin stimulus (2)
